Organism: Macaca mulatta
Source: Gene Ontology annotations
Aspect: biological process
Evidence codes: IBA biological aspect of ancestor; IEA electronic annotation

Genes annotated directly (3):
- UTP6 (UTP6 small subunit processome component): involved in, IEA; IBA
- UTP4 (UTP4 small subunit processome component): involved in, IEA; IBA
- SLX9 (SLX9 ribosome biogenesis factor): involved in, IEA

Genes annotated directly: involved in, IBA (21):
NOL10, FCF1, WDR43, RPS16, F6SX23, TSR1, DHX37, RRP36, NGDN, TSR2, PWP2, UTP25, DCAF13, RPS13, HEATR1, A0A5F7ZPG1, UTP23, LOC698741, AATF, WDR46, LOC698056

Further genes annotated to more specific terms (14):
- ABT1 (activator of basal transcription 1)
- KRI1 (KRI1 homolog)
- NOC4L (nucleolar complex associated 4 homolog)
- NOP9 (NOP9 nucleolar protein)
- PDCD11 (programmed cell death 11)
- POP1 (POP1 homolog, ribonuclease P/MRP subunit)
- RCL1 (RNA terminal phosphate cyclase like 1)
- RPP40 (ribonuclease P/MRP subunit p40)
- RPS21 (ribosomal protein S21)
- RRP9 (ribosomal RNA processing 9, U3 small nucleolar RNA binding protein)
- RRS1 (ribosome biogenesis regulator 1 homolog)
- TBL3 (transducin beta like 3)
- UTP18 (UTP18 small subunit processome component)
- UTP20 (UTP20 small subunit processome component)

GO term: maturation of SSU-rRNA from tricistronic rRNA transcript (SSU-rRNA, 5.8S rRNA, LSU-rRNA)
Any process involved in the maturation of a precursor Small SubUnit (SSU) ribosomal RNA (rRNA) molecule into a mature SSU-rRNA molecule from the pre-rRNA molecule originally produced as a tricistronic rRNA transcript that contains the Small Subunit (SSU) rRNA, 5.8S rRNA, and the Large Subunit (LSU) in that order from 5' to 3' along the primary transcript.
Identifier: GO:0000462
Parent terms: is a maturation of SSU-rRNA
Child terms with annotated genes: endonucleolytic cleavage in ITS1 to separate SSU-rRNA from 5.8S rRNA and LSU-rRNA from tricistronic rRNA transcript (SSU-rRNA, 5.8S rRNA, LSU-rRNA) (10); endonucleolytic cleavage to generate mature 3'-end of SSU-rRNA from (SSU-rRNA, 5.8S rRNA, LSU-rRNA) (1); endonucleolytic cleavage to generate mature 5'-end of SSU-rRNA from (SSU-rRNA, 5.8S rRNA, LSU-rRNA) (5); endonucleolytic cleavage in 5'-ETS of tricistronic rRNA transcript (SSU-rRNA, 5.8S rRNA, LSU-rRNA) (8)
